Category: Transmembrane transport: ammonium
Species: Caenorhabditis elegans
Database: WormCat

Genes (6):
- amt-1 (Putative ammonium transporter 1)
- amt-2 (Putative ammonium transporter 2)
- amt-3 (Putative ammonium transporter 3)
- amt-4 (Ammonium transporter)
- oct-1 (Organic cation transporter 1)
- rhr-1 (Ammonium transporter AmtB-like domain-containing protein)
